Organism: Homo sapiens
Source: GenCC gene-disease validity submissions

Genes (1):
- RILPL1 (Rab interacting lysosomal protein like 1): limited (autosomal dominant, Ambry Genetics)

Disease: oculopharyngodistal myopathy 4
Identifier: MONDO:0030712
